cell-matrix adhesion
Macaca mulatta, Gene Ontology annotations

The binding of a cell to the extracellular matrix via adhesion molecules.

Identifier: GO:0007160
Parent terms: is a cell-substrate adhesion
Child terms with annotated genes: cell-matrix adhesion involved in ameboidal cell migration (2); calcium-independent cell-matrix adhesion (1); mesangial cell-matrix adhesion (2); focal adhesion assembly (18); smooth muscle cell-matrix adhesion (2)
Aspect: biological process
Evidence codes: IBA biological aspect of ancestor; IEA electronic annotation; NAS non-traceable author statement

Genes annotated directly (4):
- DEFB118 (defensin beta 118): involved in, NAS PMID:11564719
- ITGB1 (integrin subunit beta 1): involved in, IEA; IBA
- ITGB2 (integrin subunit beta 2): involved in, IEA; IBA
- ITGB4 (integrin subunit beta 4): involved in, IEA; IBA

Genes annotated directly: involved in, IEA (26):
MADCAM1 COL3A1 ZYX ANGPTL3 SNED1 ADAM9 VCAM1 ADAMTS12 L1CAM BCAM TIAM1 EMILIN1 LIMS1 PLAUR CD63 EMP2 EPDR1 MKLN1 TSC1 RSU1 HOXD3 TECTA TBCEL FERMT2 MUC4
NID1

Genes annotated directly: involved in, IBA; IEA (18):
- FGG (fibrinogen gamma chain)
- ITGB5 (integrin subunit beta 5)
- ITGA2 (integrin subunit alpha 2)
- ITGB3 (integrin subunit beta 3)
- ITGA8 (integrin subunit alpha 8)
- VTN (vitronectin)
- ITGA10 (integrin subunit alpha 10)
- ITGAL (integrin subunit alpha L)
- ITGA11 (integrin subunit alpha 11)
- FGB (fibrinogen beta chain)
- ITGAV (integrin subunit alpha V)
- NID2 (nidogen 2)
- HPSE (heparanase)
- ITGA4 (integrin subunit alpha 4)
- ITGA6 (integrin subunit alpha 6)
- ITGB7 (integrin subunit beta 7)
- ITGA1 (integrin subunit alpha 1)
- ITGAM (integrin subunit alpha M)

Genes annotated directly: involved in, IBA (22):
CD34 CD96 FERMT1 FERMT3 FN1 FRAS1 FREM1 FREM2 FREM3 ILK ITGA2B ITGA3 ITGA5 ITGA7 ITGA9 ITGAD ITGB6 ITGBL1 MSLN OTOA STRC TNN

Further genes annotated to more specific terms (20):
ACTN1 ACTN2 ACTN3 BCR CCL21 CDH11 CORO2B CTTN DDR1 PEAK1 PIP5K1A PTPRK RCC2 RHOD SRC TAOK2 THSD1 THY1 VWA2 WHAMM
